Organism: Mus musculus
Source: DoRothEA
Confidence scale: A (highest, curated) to E (lowest, predicted from motifs or co-expression)

Confidence A, negative mode of regulation (6):
- Il10 (interleukin 10)
- Il12b (interleukin 12b)
- Pth (parathyroid hormone)
- Igfbp3 (insulin-like growth factor binding protein 3)
- Cyp7a1 (cytochrome P450, family 7, subfamily a, polypeptide 1)
- Egfr (epidermal growth factor receptor)

Confidence A, positive mode of regulation (19):
Cyp24a1, Calb1, Hoxa10, Cdkn1b, Bglap3, Camp, Asap2, Cdkn1a, Ptk2b, Bhlhe40, Ddit4, Bglap2, Bglap, Ell, Cdh1, Pld1, Trpv6, Podxl, Amh

Transcription factor: Vdr (vitamin D (1,25-dihydroxyvitamin D3) receptor)
